GO0032469 endoplasmic reticulum calcium ion homeostasis
Rattus norvegicus, miEAA, miRWalk GO mature

microRNAs (3):
rno-miR-1-3p, rno-miR-15b-5p, rno-miR-16-5p
